Gene list: MP_ABNORMAL_URINE_HOMEOSTASIS
Species: Mus musculus
Database: MSigDB 2026.2.Mm, Mammalian Phenotype Ontology
Description: anomaly in the processes involved in the maintenance of an internal equilibrium of the various chemical or protein components of the urine
Exact source: MP:0009643

Members (465):
a, Abcc2, Abcc4, Abcg2, Acad8, Acadl, Acads, Ace, Actn4, Adamts1, Adck2, Adck5, Adcy6, Adipoq, Afmid, Aga, Agpat1, Agt, Agtr1a, Agtr2, Agtrap, Agxt, Ahr, Akap11, Akr1a1,
Akr1b1, Aldh4a1, Aldh5a1, Alms1, Ampd2, Ano1, Apela, Aplnr, Aprt, Aqp1, Aqp11, Aqp2, Aqp3, Aqp4, Aqp7, Ar, Arfip2, Arhgdia, Arsb, Asb4, Atp12a, Atp6v0a4, Atp6v1b1, Avp, Avpr2,
B4galt1, Bbs10, Bcat2, Bdkrb2, Bhmt, Bloc1s5, Bloc1s6, Bmp2k, Bsg, Bsnd, Btd, C1galt1, C3, Cacna1c, Calca, Car2, Casr, Cav1, Ccdc198, Ccdc78, Ccni, Ccr1, Ccr2, Cd151, Cd1d1,
Cd2ap, Cd55, Cd59a, Cd59b, Cd63, Cdk4, Cdkn1a, Cdkn1c, Cebpd, Cfh, Chga, Chrna3, Chst14, Clcn2, Clcn5, Clcnka, Clcnkb, Cldn16, Cldn17, Cldn2, Cldn4, Cldn7, Clic5, Clmp, Cln3,
Cltrn, Clu, Cnnm4, Col4a1, Col4a3, Col4a4, Col4a5, Comt, Corin, Coro2b, Crim1, Ctbs, Cth, Cxcr3, Cybb, Cyp11b1, Cyp11b2, Cyp19a1, Cyp24a1, Cyp27b1, Cyp2c23, Cyp4a10, Cyp4f14, Cys1, Dbt,
Ddr1, Dhtkd1, Dio1, Dio2, Dnajc3, Drd2, Drd3, Eci1, Efna4, Emcn, Enpp6, Ercc1, Ermp1, Esr1, Esr2, Ethe1, F2r, Fah, Fam217b, Fas, Fasl, Fcgr2b, Fermt1, Fgl2, Fn3k,
Foxi1, Fto, Fuca1, Gadd45a, Galns, Galnt11, Gamt, Gas6, Gata5, Gatm, Gcdh, Gck, Gcm2, Gdf15, Ggt1, Gipc1, Gk, Gldc, Glis2, Gnas, Gne, Gpr4, Gprc5a, Gprc6a, Gramd1c,
Grhpr, Grm1, Grn, Gstk1, Gstz1, Gt(ROSA)26Sor, Guca2b, Gusb, H2-Ab1, Hacl1, Hadh, Hadha, Hal, Hgd, Hmbs, Hnf1a, Hoga1, Hpd, Hprt1, Hps1, Hps4, Hps5, Hpse2, Hpx, Hras,
Hsd11b2, Hsd17b11, Hsf2, Htr3a, Ido1, Ids, Idua, Ifng, Ift88, Ikzf3, Ins2, Insr, Irx1, Itsn2, Jak1, Kcnj1, Kcnj10, Kcnk1, Kcnk5, Kctd1, Khk, Kirrel1, Kit, Klf15, Klhl3,
Klk14, Lama5, Lamb2, Lat, Lcat, Lcn2, Lep, Lepr, Lgmn, Lhcgr, Lin7c, Lmna, Lrba, Lrp2, Lrrk2, Lyn, Lyst, M6pr, Maf, Mafa, Mafb, Magi2, Man2a1, Man2b1, Maob,
Mark2, Mas1, Mep1b, Mettl16, Mgat2, Mir192, Mir204, Mlx, Mmp17, Mmut, Mocos, Mocs1, Mocs2, Mpv17, Mrgpre, Mrpl51, Mta2, Mtnr1a, Mtss1, Myh1, Myh9, Myo1e, Myo1h, Myo9a, Ncf2,
Ncoa1, Ncoa7, Nedd4l, Nek7, Neu1, Neurod1, Neurog3, Nfe2l2, Nherf1, Nlrp6, Nos1, Nos2, Nos3, Nphs1, Nphs2, Npl, Npr3, Nr3c2, Nxph4, Oat, Oit3, Or2y1g, Otc, Oxgr1, P2rx4,
P4htm, Pacsin2, Pah, Pcbd1, Pcca, Pdc, Pde8b, Pdgfb, Pdss2, Pepd, Phex, Pik3c2a, Pla2g2d, Pla2g4a, Pnp, Poc1a, Pomc, Pou3f3, Ppox, Ppp3ca, Prkaa2, Prkaca, Prkag2, Prkar1a, Prkdc,
Prodh2, Psap, Ptger1, Ptger3, Ptgs1, Ptgs2, Ptms, Ptprc, Pxmp2, Pygm, Qprt, Rassf5, Rbm4b, Ren1, Renbp, Rhbdl2, Rhcg, Rhpn1, Rin3, Rrm2b, Rtn3, Rxfp4, Scamp5, Scarb2, Scarf1,
Scgb1a1, Scnn1b, Scnn1g, Sctr, Scube3, Sdccag8, Serac1, Serpine1, Sgk1, Shpk, Siglec15, Sim1, Sirt1, Slc10a1, Slc12a1, Slc12a3, Slc12a7, Slc13a1, Slc13a2, Slc14a1, Slc14a2, Slc16a10, Slc17a3, Slc1a1, Slc22a1,
Slc22a12, Slc22a5, Slc22a6, Slc22a8, Slc23a1, Slc25a13, Slc25a19, Slc25a23, Slc26a1, Slc26a4, Slc26a6, Slc26a7, Slc28a1, Slc2a9, Slc34a1, Slc34a2, Slc34a3, Slc38a2, Slc38a3, Slc39a8, Slc3a1, Slc46a1, Slc4a1, Slc4a11, Slc4a4,
Slc4a5, Slc52a3, Slc5a1, Slc5a10, Slc5a2, Slc5a5, Slc5a8, Slc6a18, Slc6a19, Slc7a7, Slc7a9, Slco1a1, Slco1a4, Slco2a1, Smarcal1, Socs2, Sod2, Spp1, Sprr1b, Sprr3, Stat3, Stat5b, Stk36, Stk39, Stub1,
Syce1, Syk, Tfap2b, Tfcp2l1, Tgfb1, Tgfb2, Tmem174, Tnfaip2, Tnfrsf13b, Tnip1, Tns2, Tpcn1, Trim21, Trpm7, Trpv1, Trpv5, Ttc7, Txnip, Umod, Uox, Upk2, Upk3a, Upp1, Uros, Vamp8,
Vav2, Vav3, Vdr, Vezt, Vsig4, Was, Whamm, Wnk1, Wnk4, Wt1, Wtip, Wwtr1, Xdh, Xpnpep1, Zfp219
